GO term: oxalate transmembrane transporter activity
Species: Sus scrofa
Database: Gene Ontology annotations
Description: Enables the transfer of oxalate from one side of a membrane to the other. Oxalate, or ethanedioic acid, occurs in many plants and is highly toxic to animals.
Identifier: GO:0019531
Synonyms: oxalic acid transporter activity
Parent terms: is a dicarboxylic acid transmembrane transporter activity
Aspect: molecular function
Evidence codes: IBA biological aspect of ancestor; IEA electronic annotation

Genes annotated directly: enables, IBA (5):
SLC26A4 SLC26A3 SLC26A5 SLC26A9 SLC26A10

Genes annotated directly: enables, IBA; IEA (5):
SLC26A6, SLC26A7, SLC26A1, SLC26A2, SLC26A8
